# abnormal bone marrow cavity morphology

Organism: Mus musculus (genes given as human orthologs)
Source: Harmonizome dataset MPO Gene-Phenotype Associations
Set type: phenotype
Association: gene-phenotype associations from phenotyping studies of knockout mice
Measurement: association by various assays depending on phenotype

any structural anomaly of the medullary cavities of the bones (Mammalian Phenotype Ontology, MP_0000065)

Genes (18):
FOS, HIVEP3, SLC37A4, NCOR2, LRRK1, SRC, IGF2, ACKR1, PKD1, CLCN7, HSPG2, CTSK, CSF1, NLRP3, TCIRG1, COL2A1, RUNX2, COL11A1

Link: http://www.informatics.jax.org/searches/Phat.cgi?id=MP:0000065
